iModulon: Singlet-2 iModulon
Species: Pseudomonas aeruginosa PAO1
Database: iModulonDB, dataset precise364
Category: Singlet
Method: independent component analysis of an RNA expression compendium
Expression variance explained: 0.08%

Member genes:
- PA0442: hypothetical protein
